absent multiciliated cell
Xenopus laevis, Xenbase phenotype annotations

Absence of multiciliated cell.

Identifier: XPO:0125716
Synonyms: missing multiciliated cell

Genes whose perturbation gives this phenotype (5):
- dvl2.L (dishevelled segment polarity protein 2 L homeolog): mRNA injection PMID:26079437
- dvl2.S (dishevelled segment polarity protein 2 S homeolog): mRNA injection PMID:26079437
- prickle3.L (prickle homolog 3 L homeolog): morpholino injection PMID:26079437
- vangl2.L (VANGL planar cell polarity protein 2 L homeolog): morpholino injection PMID:26079437
- vangl2.S (VANGL planar cell polarity protein 2 S homeolog): morpholino injection PMID:26079437
